Organism: Homo sapiens
Source: Rat Genome Database disease ontology annotations
Evidence codes: IAGP association of genotype and phenotype

Genes annotated directly (1):
- TGFB3 (transforming growth factor beta 3): IAGP from ClinVar; IAGP from OMIM; IAGP from ClinVar PMID:16199547; 12 more

Disease: Loeys-Dietz syndrome 5
A Loeys-Dietz syndrome that has material basis in heterozygous mutation in the TGFB3 gene on chromosome 14q24.
Identifier: DOID:0070236
Synonyms: LDS5; Reinhoff syndrome; Rienhoff syndrome; RNHF
Parent terms: is a Loeys-Dietz syndrome
